Organism: Candida albicans SC5314
Source: Gene Ontology annotations
Aspect: cellular component
Evidence codes: IBA biological aspect of ancestor

Genes annotated directly (1):
- CAALFM_CR10390WA (TRAPP subunit): part of, IBA

GO term: TRAPPIII protein complex
A complex that functions in anterograde transport at the Golgi and also regulates autophagy. In yeast it includes at least the following subunits: Bet3 (as homodimer), Bet5, Trs20, Trs23, Trs31, Trs33, Trs85. TRAPPIII may include further, as yet undescribed, proteins.
Identifier: GO:1990072
Parent terms: is a TRAPP complex; part of Golgi apparatus
